# HTR4

Organism: Homo sapiens
Source: Harmonizome dataset Pathway Commons Protein-Protein Interactions
Set type: interacting protein
Association: protein-protein associations from low-throughput or high-throughput protein-protein interaction data
Measurement: association by data aggregation

5-hydroxytryptamine (serotonin) receptor 4, G protein-coupled. This gene is a member of the family of serotonin receptors, which are G protein coupled receptors that stimulate cAMP production in response to serotonin (5-hydroxytryptamine). The gene product is a glycosylated transmembrane protein that functions in both the peripheral and central nervous system to modulate the release of various neurotransmitters. Multiple transcript variants encoding proteins with distinct C-terminal sequences have been described. [provided by RefSeq, May 2010] (NCBI Entrez Gene Database, 3360)

Genes (24):
ADRB2, CHD4, GRK1, GRK2, GRK3, GRK4, GRK5, GRK6, GRK7, GSE1, GTF2I, HDAC2, HMG20B, KDM1A, MTA1, MTA2, PHF21A, RBBP4, RBBP7, RCOR1, SIN3A, UBC, ZMYM2, ZMYM3

Link: http://www.ncbi.nlm.nih.gov/gene/3360
